# Focal emotional seizure with laughing

Organism: Homo sapiens
Source: Human Phenotype Ontology gene annotations

Focal emotional seizure with laughing (gelastic) is characterized by bursts of laughter or giggling, usually without appropriate related emotion of happiness, and described as 'mirthless'.

Genes with this phenotype in their diseases (18):
- AHDC1 (AT-hook DNA binding motif containing 1): AHDC1-related intellectual disability - obstructive sleep apnea - mild dysmorphism syndrome (OMIM:615829, 1/4)
- EIF4A2 (eukaryotic translation initiation factor 4A2): neurodevelopmental disorder with hypotonia and speech delay, with or without seizures (OMIM:620455, 1/1)
- GLI3 (GLI family zinc finger 3): Pallister-Hall syndrome (ORPHA:672, occasional)
- GRIN1 (glutamate ionotropic receptor NMDA type subunit 1): Bilateral generalized polymicrogyria (ORPHA:208447, occasional)
- KCNQ2 (potassium voltage-gated channel subfamily Q member 2): Epilepsy of infancy with migrating focal seizures (ORPHA:293181, frequent)
- KCNT1 (potassium sodium-activated channel subfamily T member 1): Epilepsy of infancy with migrating focal seizures (ORPHA:293181, frequent)
- MTHFS (methenyltetrahydrofolate synthetase): neurodevelopmental disorder with microcephaly, epilepsy, and hypomyelination (OMIM:618367, 1/2)
- NGLY1 (N-glycanase 1): Alacrimia-choreoathetosis-liver dysfunction syndrome (ORPHA:404454, occasional)
- PACS1 (phosphofurin acidic cluster sorting protein 1): Schuurs-Hoeijmakers syndrome (ORPHA:329224, occasional)
- PHGDH (phosphoglycerate dehydrogenase): 3-phosphoglycerate dehydrogenase deficiency, infantile/juvenile form (ORPHA:79351, occasional)
- PIGA (phosphatidylinositol glycan anchor biosynthesis class A): Epilepsy of infancy with migrating focal seizures (ORPHA:293181, frequent)
- PLCB1 (phospholipase C beta 1): Epilepsy of infancy with migrating focal seizures (ORPHA:293181, frequent)
- SCN1A (sodium voltage-gated channel alpha subunit 1): Epilepsy of infancy with migrating focal seizures (ORPHA:293181, frequent)
- SCN2A (sodium voltage-gated channel alpha subunit 2): Epilepsy of infancy with migrating focal seizures (ORPHA:293181, frequent)
- SLC12A5 (solute carrier family 12 member 5): Epilepsy of infancy with migrating focal seizures (ORPHA:293181, frequent)
- SLC25A22 (solute carrier family 25 member 22): Epilepsy of infancy with migrating focal seizures (ORPHA:293181, frequent)
- SLC38A3 (solute carrier family 38 member 3): developmental and epileptic encephalopathy 102 (OMIM:619881, 1/8)
- TBC1D24 (TBC1 domain family member 24): Epilepsy of infancy with migrating focal seizures (ORPHA:293181, frequent)

Identifier: HP:0010821
Synonyms: Gelastic seizure; Gelastic seizures
Parent terms: is a Focal emotional seizure
